GO term: negative regulation of timing of catagen
Species: Macaca mulatta
Database: Gene Ontology annotations
Description: Any process that stops, prevents, or reduces the frequency, rate or extent of timing of catagen, the regression phase of the hair cycle.
Identifier: GO:0051796
Parent terms: is a negative regulation of hair follicle maturation; is a regulation of timing of catagen
Regulates: negatively regulates catagen
Aspect: biological process
Evidence codes: IEA electronic annotation

Genes annotated directly (1):
- CDH3 (cadherin 3): involved in, IEA
